Compounds and their targets, Probes & Drugs
Organism: Homo sapiens
Each line gives the genes, then the name.

F2 (inhibitor) -> PD005183
F2 (inhibitor) -> PD005317
F2 (inhibitor) -> PD005677
F2 (inhibitor) -> PD005707
F2 (inhibitor) -> PD005789
F2 (inhibitor) -> methyl L-phenylalaninate
F2 (inhibitor) -> PD006074
F2 (inhibitor) -> PD006122
F2 (inhibitor) -> ODIPARCIL
F2 (inhibitor); F10 (inhibitor); F9 (inhibitor) -> gamma-carboxy-L-glutamic acid
F2 (inhibitor; biochemical pActivity 12.7) -> desirudin
F2 (inhibitor; biochemical pActivity 13.0) -> lepirudin
F2 (inhibitor; biochemical pActivity 5.34) -> D-phenylalanyl-N-benzyl-L-prolinamide
F2 (inhibitor; biochemical pActivity 6.6); PRSS1 (biochemical pActivity 4.05) -> PD005781
F2 (inhibitor; biochemical pActivity 6.89) -> PD005836
F2 (inhibitor; biochemical pActivity 7.6; drug target) -> XIMELAGATRAN
F2 (inhibitor; biochemical pActivity 8.28); F10 (inhibitor; biochemical pActivity 9.15) -> BAY 3389934
F2 (inhibitor; biochemical pActivity 8.4) -> AR-H067637
F2 (inhibitor; biochemical pActivity 8.6) -> BIVALIRUDIN
F2 (inhibitor; biochemical pActivity 9.54); PRSS2 (biochemical pActivity 5.72); PRSS1 (biochemical pActivity 5.72) -> NAPSAGATRAN ANHYDROUS
F2 (inhibitor; covalent) -> AC-(D)PHE-PRO-BOROHOMOORNITHINE-OH
F2 (inhibitor; covalent) -> AC-(D)PHE-PRO-BOROHOMOLYS-OH
F2 (inhibitor; covalent) -> PD006087
F2 (inhibitor; covalent) -> PD193216
F2 (inhibitor; covalent) -> PD193435
F2 (inhibitor; covalent) -> PD193715
F2 (inhibitor; covalent) -> PD194011
F2 (inhibitor; covalent) -> PD194045
F2 (inhibitor; covalent) -> PD194174
F2 (inhibitor; covalent) -> PD194176
F2 (inhibitor; covalent) -> PD194386
F2 (inhibitor; covalent) -> PD195017
F2 (inhibitor; covalent) -> PD195019
F2 (inhibitor; covalent) -> PD195021
F2 (inhibitor; covalent) -> PD195034
F2 (inhibitor; covalent) -> PD195048
F2 (inhibitor; covalent) -> PD195079
F2 (inhibitor; covalent) -> PD195100
F2 (inhibitor; covalent) -> PD195180
F2 (inhibitor; covalent) -> PD195506
